Organism: Rattus norvegicus
Source: SMPDB, Enrichment Map gene sets
Note: members projected from human orthologs

Genes (7):
Gnaq Gnb1 Hrh1 Itpr1 Nfkb1 Plcb1 Prkcb

Pathway: Quetiapine H1-Antihistamine Action
Identifier: SMP0062884
